Organism: Homo sapiens
Source: miEAA, miRPathDB GO Biological process mature

microRNAs (1):
hsa-miR-615-3p

microRNA set: ubiquitin-dependent ERAD pathway
